Organism: Xenopus tropicalis
Source: Alliance of Genome Resources disease annotations
Evidence codes: IEA electronic annotation

Associated genes (1):
- hif1a (hypoxia inducible factor 1 subunit alpha): marker via orthology, IEA based on HIF1A (Hsa)

Disease: olfactory neuroblastoma
A malignant olfactory neuroblastoma arising from the olfactory epithelium of the superior nasal cavity and cribriform plate. It is uncommon (3% of nasal tumors) and rarely is associated with the production of excess hormones (e.g., SIADH, Cushing Syndrome). It has a high propensity for multiple local recurrences and bony metastases. (From Holland et al., Cancer Medicine, 3rd ed, p1245; J Laryngol Otol 1998 Jul;112(7):628-33)
Identifier: DOID:369
Synonyms: Aesthesioneuroblastoma; aesthesioneuroblastomas; asthesioneuroblastoma; Esthesioneuroblastoma; Esthesioneuroblastomas; esthesioneuroepithelioma
Parent terms: is a olfactory nerve disease; is a malignant olfactory nerve neoplasm; is a neuroblastoma
